Relations of Homo sapiens REEP4 in MSigDB transcription factor motif sets, through Pathway Commons

REEP4 has its expression controlled by ALX1; FOXA1; FOXF2; FOXI1; FOXJ1; GTF2A1; GTF2A2; HNF4A; JUN; MIF; NRF1; PAX4; PAX6; PBX1; SP1; TRAF4; VSX1.